GOBP_REGULATION_OF_CELL_KILLING
Mus musculus, MSigDB 2026.2.Mm, GO biological process

regulation of cell killing

Exact source: GO:0031341

Members (129):
F2rl1, Cd59b, Stat5a, Ptprc, H60c, Klrk1, Gimap5, Inpp5d, Klrb1, Cadm1, Serpinb9, Rasgrp1, Muc4, Tyrobp, H2-M2, Klrc3, Cd160, Il18rap, Clec12b, Serpinb9e, Cfh, Azgp1, Ppp3cb, Bid, Crtam,
Cyrib, Gimap3, Cr1l, Klre1, P2rx7, H2-T24, Grb2, Hsp90ab1, Clec2d, Il12b, Ap1g1, Tap1, Oga, Klrb1b, Nectin4, H2-M3, Fadd, Dnase1, Il13, Il23a, Crk, Ccr5, H2-D1, Serpinb9c, H2-M9,
Itgam, Serpinb9d, Pik3r6, Slc22a13, Stx7, Prf1, H2-Q6, Klri1, H2-Q7, Cx3cr1, Sh2d1b2, Igf2, Cd5l, Ager, Il21, H2-M10.1, B2m, Pnp, Klrd1, Nckap1l, Hspa8, Vav1, Sh2d1b1, Ulbp1, Arg1,
Serpinb9g, Klrc1, Lep, Slamf6, Cd55, Xcl1, Serpinb9f, H2-Q10, Tap2, Nectin2, Serpinb9h, Ceacam1, Ripk3, Il4, Clu, Raet1d, H60b, Lgals9, Klrb1c, Dnase1l3, Cd1d1, Stat5b, Il12a, Klrc2, Sell,
Pomc, Stap1, Raet1e, Klri2, Klrb1a, H2-K1, Spi1, Gfer, Pik3c3, Mr1, H2-T23, Ccl2, Il7r, Lamp1, Cd226, Arrb2, Lag3, H2-M11, Cd59a, H2-M1, Sh2d1a, Serpinb9b, H2-T3, Pvr, Cxcl5,
Klrb1f, Tgfb1, Havcr2, Tigit
